TFAP2E (transcription factor AP-2 epsilon)
Homo sapiens, ChEA3 tissue library, hematopoietic

Content: genes co-expressed with the factor in samples of this tissue

Co-expressed genes (300):
TAS2R42, CFAP276, AF131216.1, TECTA, GH1, GPAA1P2, GARIN5A, RPS3AP2, RP5-1061H20.3, RP11-1396O13.1, GPAA1P1, RP4-620F22.3, SLC38A4, GLT6D1, RP11-337C18.4, DOP1A, GM2AP1, RP11-318G8.1, ZNF318, RPL7L1P11, DDN, RPL7AP56, RPL10P14, RP11-44N12.4, OR11H1,
ESR1, CHD8, ZNF705B, OR7E31P, C16orf78, AF213884.1, RBM4B, AC092664.1, RP11-1252D15.1, TOMM70, ERICH4, ACMSD, HNMT, RAP1A, CUX1, COMMD2, C8orf58, GNG5B, RPS3AP24, NGEF, XXBAC-BPG13B8.11, PGA4, EMP1, ZSWIM6, ZNF547,
ZNF705G, GCH1, RP11-213G2.1, KY, MTMR7, MAPDA, TOP3A, NPM1P19, CBX3P8, XXBAC-BPG34I8.3, RP11-290L1.4, BLTP3B, AC006994.3, HPS6, MBD1, SLC66A1LP, RP11-467L13.4, TICRR, RP11-705C15.2, EFCAB14P1, RASSF7, KRTAP5-8, RYKP1, TMPRSS11A, RBM22P12,
KCNJ1, UNC5A, RP11-815J4.7, KRT18P51, MIR1199, ALG1L2, ITGB3BP, BLTP1, SIRAL1, LANCL1, FO538757.2, PLAAT4, RP11-181C21.4, ANKRD20A2P, CRIP2, GS1-257G1.1, RP11-259P15.3, AC006014.7, RP11-764I5.1, ZNF432, ZNF84, MYCL, NCK1, CTC-554D6.1, CKM,
CCDC66, NUCKS1P1, RP11-54O7.10, CHRNE, SSBP4, USP6NL, ZDHHC2, RP4-733B9.1, IMPA1, PHB1P13, BOLA1, RP11-114N19.5, NRN1L, SMKR1, KLRB1, RP1-139D8.6, OFD1P12Y, STK32C, FAM133DP, MBOAT1, INTS7, TRO, RAC1P5, ELK3, TUBG1P,
CAMKK2, POU5F1P3, AP000347.2, SHPK, STPG2, RAB41, SALL4, OR9N1P, MBOAT7, QRSL1P2, OPN5, OSM, GVINP1, RBM22, ADD3, CALHM4, PDE6G, ZNF677, NKAIN3, GABBR1, RGS20, TSPAN33, ZNG1E, RP11-677M14.5, NPPB,
DNAJC4, RPS6P2, WTAP, SIGLEC20P, MFSD8, RPL39P38, BAG5, RP11-216M21.1, ART2P, RP11-58K22.2, IQSEC1, ARPIN-AP3S2, CCDC28B, HNRNPA1P60, KRT8P50, CTD-2132H18.3, RP11-574K11.31, POLR3A, MRPS21P3, TASOR, KDM1B, CALM2P2, CTSK, FXR2, RPS20P32,
IL34, HS3ST5, MRPL37, RP1-224A6.8, MROH6, ZSCAN31, FLOT2, RP5-988G15.1, CTD-2370N5.3, JMJD7, SPX, RP11-1396O13.13, RPL21P107, MALT1, AC005722.4, FCER1G, RPS27P26, TIMM9P2, ZBTB39, MTATP6P27, CNTROB, FPGT-TNNI3K, TNFRSF10D, DDX11L1, AP003419.11,
PRMT2, TICAM1, SPAG8, SCAPER, TRIT1, NDUFV3, PABIR2, RP11-508N12.3, CACNA2D4, RP11-508N22.9, HIRIP3, CPSF7, TUBA3D, EIF2AK3, SLC66A3, DDX11L9, DDX11L10, PRR13P7, PRKAG1, EXOC3, GRB14, SPRED2, STAT6, MT-ND4, WDR4,
MTRF1, RNASE13, ST3GAL4, NXT1, RP5-1100H13.3, RP11-1084J3.3, LILRB4, FXNP2, KLF16, BRWD1, RP11-693N9.2, MTND6P18, SLC19A2, RPL12P24, RBPMS, BCL2L2-PABPN1, PLAGL1, TRAV8-6, CALML4, U40455.1, NPM1P23, CARD8, BMS1P21, RP1-37M3.8, IGHD,
MTND1P36, SH3BGRL, C12orf56, P4HTM, RNF24, LL0XNC01-116E7.5, DHX32, BIVM-ERCC5, THOC5, BEND4, C8orf82, TOX, RP11-495P10.9, SAMSN1, ARL4AP1, PABPC1P2, PDHA1, TOM1, SSTR1, PHB1P9, RPL34P23, NCSTN, GCKR, ACAT2, RP11-496B10.1,
PABIR3, CD52, GTF2IRD1P1, RP4-799P18.5, RP11-71H17.1, RPL13AP25, SRSF4, FBXO33, ZNF267, ENGASE, GGT7, SNX31, SACK1C, SAP25, ZUP1, CTD-2192J16.24, CFAP20, GATB, RP3-437C15.1, PHC1P1, RPL12P16, TEKT4, LPA, TRAF3IP3, AGBL5
